Pre-myelinating oligodendrocyte, Hippocampus
Mus musculus, CellMarker 2.0

Cell Ontology: CL:0000128
Papers: Loss of PYCR2 Causes Neurodegeneration by Increasing Cerebral Glycine Levels via SHMT2. Neuron 2020 (PMID 32330411)
Tissue: Hippocampus
Condition: normal

Marker genes (1):
- O4: review (PMID 32330411)
